Gene list: guanylate
Species: Homo sapiens
Database: Harmonizome dataset GeneRIF Biological Term Annotations
Set type: biological term
Association: gene-biological term associations from literature-supported statements describing functions of genes
Measurement: association by literature curation

Genes (34):
AKAP5, ALDH2, CACNA1E, CADM1, CADM3, CARD11, DLG1, DLG4, GBP1, GBP3, GBP5, GUCA1A, GUCA1C, GUCY1A1, GUCY1A2, GUCY1B1, GUCY2C, GUCY2D, HMOX1, HTT, KRT20, MAGI2, MIR134, MIR487B, MIR655,
MPP3, NLRP3, NPPC, NPR2, PIK3R1, TJP1, TNFAIP6, UTS2R, WT1
